Relations of Homo sapiens CCT8L1P in curated interaction databases, through Pathway Commons

CCT8L1P interacts with CDC25A (BioGRID) [PMID 27432908]; CDC25C (BioGRID) [PMID 27432908]; MTM1 (BioGRID) [PMID 27432908]; MTMR8 (BioGRID) [PMID 27432908]; PTPN14 (BioGRID) [PMID 27432908]; PTPRR (BioGRID) [PMID 27432908]; SSH1 (BioGRID) [PMID 27432908]; SSH3 (BioGRID) [PMID 27432908].